Organism: Homo sapiens
Source: ChEA3, GTEx co-expression library
Content: the 300 genes whose expression follows the factor's most closely across GTEx samples

Co-expressed genes (300):
FANCD2, KNTC1, FANCI, MSH5, BEND4, RFWD3, FANCA, BUB1, CDC25A, HERC5, ASF1B, KNL1, CDCA5, BUB1B, CMTR1, MAGEB2, FBXO43, XRCC6, NCAPH, TDP1, TRIM28, CDC45, CENPH, POLD1, C19orf84,
SUSD3, DTL, SETX, PASD1, MAGEA4, MAGEC1, EZH2, TRIM71, RAD54L, CDCA8, MAGEC2, NUP62, RAD51, CNTRL, NUF2, TFDP3, PLK4, ZNF318, LUZP4, PHF8, ESX1, ACTL8, CCNB2, ZBTB32, MEI1,
DCAF4L1, AUNIP, DDX39A, MAGEA3, ANHX, VRK1, CNOT1, TKTL1, CKS2, KIF15, TTK, ORC6, CDCA2, PKMYT1, MAGEA6, PRAME, EHMT1, MAGEA1, S100PBP, MIS18A, EME1, STRN4, DBF4, SPAG5, PPP6R1,
DMRT1, TSPYL6, KDM1A, NEK2, NUP188, GINS1, TOP2A, STAG3, CHTF18, CDC25C, NR6A1, DCAF4L2, SGO2, SMC3, PPP4R3C, HASPIN, PTTG1, DNMT1, KIF18A, SNRNP200, TMPO-AS1, SRRT, EDRF1, DMC1, TROAP,
TRIP13, CEP152, TPR, DOT1L, SENP1, RBMXL3, DSN1, MAGEB6, SUPT5H, RAD17, KIF24, TOPAZ1, MAGEB1, KHSRP, ATXN2L, FIRRM, CHEK2P2, TDRD12, CTCFL, MYBL2, KPNA2, TMEM277P, CNOT10, ZWINT, IQCB1,
SYMPK, PIWIL2, SF3B2, NASP, POC1A, FOXR1, DBF4B, ZWILCH, BRIP1, MAGEA11, HELLS, ASB9, SMC6, NLRP7, EDC3, CEP72, DPEP3, RMI2, NANOS2, DPPA2, KIF2C, SMARCB1, UBE2S, CAPRIN1, PAGE5,
ISYNA1, FBRS, GINS2, CPSF3, SMC1B, GSC2, TAF7L, GMPS, BAG6, MED26, MCM5, STIL, HAUS8, PRRC2A, ASZ1, PLEKHG4, MMS22L, TDRD1, SUV39H2, PAGE1, RHOXF2, DAZL, SAGE1, DDX43, SSX3,
PLK1, ZNF707, RBBP4, CENPU, EWSR1, TRAIP, LINC01148, DMRTC2, ZYG11A, STK31, FMR1NB, UTF1, SBNO1, SPO11, TRIP12, PBK, RNF17, PRR23A, DCAF12L1, MRGBP, TRPC5OS, FATE1, NSD2, CDC20, TEX101,
CCDC150, MND1, MAGEB16, MBD1, MORC1, CNOT9, ZCWPW1, CDCA3, TOPBP1, MTFR2, ARID3B, CDK12, DEPDC1B, NLRP4, CLSPN, MCM7, TEX14, DLGAP4-AS1, MDC1, PSMA8, XPO5, SYCP3, KDM2A, CBX2, GGA1,
PABPC1, DCAF8L1, TSPY2, TRIM60, LINC01685, MEIOSIN, CCDC172, CCT2, SYCP1, LRCH4, RNF4, PTPRVP, MCM2, TDRG1, VCX3A, HNRNPL, ITPRIPL1, KIAA1210, KDM5B, NUP214, DEFB119, HENMT1, ACTL6A, BAZ2A, PHF13,
TAF5, CST9L, MAJIN, LRR1, RNF138, U2AF2, PAGE2, SUPT16H, SMG7, ORC1, CCDC138, NCAPD2, CSE1L, LINC01203, RBM44, GPR55, KEL, SYCE2, MAGEB3, CCDC18, MEIOB, DEFB123, SASS6, C18orf63, HJURP,
MAGEB10, LIG1, RAE1, PRND, C4orf46, DAZAP1, NUP93, CSNK1G1, BRD2, ZNF646, FOXR2, USP42, DNAH8, RBM46, NUP98, CCDC73, USP1, GTSE1, C18orf54, UTP18, CCDC15, POC5, TEX19, MYO9B, KIFC1

Transcription factor: TCF3 (transcription factor 3)
